# TSC1-TSC2 complex binding

Organism: Danio rerio
Source: Gene Ontology annotations
Aspect: molecular function
Evidence codes: IBA biological aspect of ancestor

Binding to a TSC1-TSC2 complex.

Genes annotated directly (1):
- tbc1d7 (TBC1 domain family, member 7): enables, IBA

Identifier: GO:0062078
Synonyms: tuberin sclerosis complex binding; tuberin-hamartin complex binding
Parent terms: is a protein-containing complex binding
